establishment or maintenance of polarity of embryonic epithelium
Mus musculus, Gene Ontology annotations

Any cellular process that results in the specification, formation or maintenance of anisotropic intracellular organization of epithelial cells in an embryo.

Identifier: GO:0016332
Parent terms: is a establishment or maintenance of cell polarity; part of morphogenesis of embryonic epithelium
Aspect: biological process
Evidence codes: IBA biological aspect of ancestor; IMP mutant phenotype

Genes annotated directly (3):
- Llgl2 (LLGL2 scribble cell polarity complex component): acts upstream of or within, IMP PMID:21606200
- Pals1 (protein associated with LIN7 1, MAGUK family member): involved in, IBA
- Wnt7b (WNT family member 7B): acts upstream of or within, IMP (occurs in collecting duct) PMID:19060336
